Organism: Homo sapiens
Source: miEAA, GO Annotations indirect mature

microRNAs (53):
hsa-miR-10b-5p hsa-miR-148b-3p hsa-miR-214-5p hsa-miR-218-5p hsa-miR-223-5p hsa-miR-3065-5p hsa-miR-31-3p hsa-miR-3121-3p hsa-miR-335-5p hsa-miR-34a-5p hsa-miR-3973 hsa-miR-4728-3p hsa-miR-4789-5p hsa-miR-495-3p hsa-miR-548a-5p hsa-miR-548aa hsa-miR-548ab hsa-miR-548ac hsa-miR-548ad-5p hsa-miR-548ae-5p hsa-miR-548ak hsa-miR-548am-5p hsa-miR-548ap-3p hsa-miR-548ap-5p hsa-miR-548aq-5p
hsa-miR-548ar-5p hsa-miR-548as-5p hsa-miR-548au-5p hsa-miR-548ay-5p hsa-miR-548b-5p hsa-miR-548bb-3p hsa-miR-548bb-5p hsa-miR-548c-5p hsa-miR-548d-3p hsa-miR-548d-5p hsa-miR-548h-3p hsa-miR-548h-5p hsa-miR-548i hsa-miR-548j-5p hsa-miR-548o-5p hsa-miR-548t-3p hsa-miR-548w hsa-miR-548y hsa-miR-548z hsa-miR-559 hsa-miR-5688 hsa-miR-574-5p hsa-miR-6514-3p hsa-miR-675-3p hsa-miR-6768-5p
hsa-miR-6811-3p hsa-miR-6867-5p hsa-miR-8075

microRNA set: positive regulation of ovulation (GO:0060279)
